histamine N-methyltransferase activity
Homo sapiens, Gene Ontology annotations

Catalysis of the reaction: S-adenosyl-L-methionine(1+) + histamine = N(tau)-methylhistamine + S-adenosyl-L-homocysteine + H+.

Identifier: GO:0046539
Parent terms: is a N-methyltransferase activity; is a S-adenosylmethionine-dependent methyltransferase activity
Aspect: molecular function
Evidence codes: IDA direct assay; IEA electronic annotation; TAS traceable author statement

Genes annotated directly (1):
- HNMT (histamine N-methyltransferase): enables, IDA PMID:26206890; TAS; IEA
